P00023 General transcription regulation
Homo sapiens, miEAA, miRWalk Pathways mature

microRNAs (48):
- hsa-miR-1296-5p
- hsa-miR-92a-3p
- hsa-miR-1-3p
- hsa-miR-132-3p
- hsa-miR-339-5p
- hsa-miR-324-3p
- hsa-miR-33a-5p
- hsa-miR-374b-5p
- hsa-miR-361-5p
- hsa-miR-19b-3p
- hsa-miR-192-5p
- hsa-miR-155-5p
- hsa-miR-193b-3p
- hsa-miR-423-5p
- hsa-miR-215-5p
- hsa-miR-484
- hsa-miR-21-5p
- hsa-miR-181a-5p
- hsa-miR-99a-5p
- hsa-miR-99a-3p
- hsa-miR-10a-5p
- hsa-let-7b-5p
- hsa-miR-24-3p
- hsa-miR-30d-5p
- hsa-miR-93-5p
- hsa-miR-615-3p
- hsa-miR-96-5p
- hsa-miR-877-3p
- hsa-miR-17-5p
- hsa-miR-424-5p
- hsa-miR-100-5p
- hsa-let-7a-5p
- hsa-miR-122-5p
- hsa-miR-30a-5p
- hsa-miR-378a-5p
- hsa-miR-877-5p
- hsa-miR-149-5p
- hsa-miR-7-5p
- hsa-miR-320a-3p
- hsa-miR-16-5p
- hsa-miR-15a-5p
- hsa-miR-26b-5p
- hsa-miR-9-5p
- hsa-miR-335-5p
- hsa-let-7f-5p
- hsa-miR-92b-3p
- hsa-miR-221-3p
- hsa-miR-766-3p
